Organism: Bos taurus
Source: Gene Ontology annotations
Aspect: biological process
Evidence codes: IEA electronic annotation

Genes annotated directly (1):
- PARK7 (Parkinsonism associated deglycase): involved in, IEA

GO term: negative regulation of TRAIL-activated apoptotic signaling pathway
Any process that stops, prevents or reduces the frequency, rate or extent of TRAIL-activated apoptotic signaling pathway.
Identifier: GO:1903122
Synonyms: down regulation of TRAIL-activated apoptotic signaling pathway; down regulation of TRAIL-activated extrinsic apoptotic signaling pathway; down regulation of TRAIL-induced apoptotic signaling pathway; down regulation of tumor necrosis factor-related apoptosis-inducing ligand apoptotic signaling pathway; down-regulation of TRAIL-activated apoptotic signaling pathway; down-regulation of TRAIL-activated extrinsic apoptotic signaling pathway
Parent terms: is a negative regulation of extrinsic apoptotic signaling pathway via death domain receptors; is a regulation of TRAIL-activated apoptotic signaling pathway
Regulates: negatively regulates TRAIL-activated apoptotic signaling pathway
